GO term: regulation of hepatocyte growth factor receptor signaling pathway
Species: Bos taurus
Database: Gene Ontology annotations
Description: Any process that modulates the frequency, rate or extent of hepatocyte growth factor receptor signaling pathway.
Identifier: GO:1902202
Synonyms: regulation of HGF receptor signaling pathway; regulation of HGF receptor signalling pathway
Parent terms: is a regulation of signal transduction
Regulates: regulates hepatocyte growth factor receptor signaling pathway
Child terms with annotated genes: negative regulation of hepatocyte growth factor receptor signaling pathway (1)
Aspect: biological process
Evidence codes: IEA electronic annotation

Genes annotated directly (3):
- PTPN1 (protein tyrosine phosphatase non-receptor type 1): involved in, IEA
- MACC1 (MET transcriptional regulator MACC1): involved in, IEA
- PTPN2 (protein tyrosine phosphatase non-receptor type 2): involved in, IEA

Further genes annotated to more specific terms (1):
- ADAMTS12 (ADAM metallopeptidase with thrombospondin type 1 motif 12)
